GO Biological Process Annotations 2023
Organism: Homo sapiens
Source: Harmonizome
curated annotations of genes with biological processes

mast cell activation: CHGA, FCGR2B, MRGPRX2, S100A12
  The change in morphology and behavior of a mast cell resulting from exposure to a cytokine, chemokine, soluble factor, or to (at least in mammals) an antigen which the mast cell has specifically bound via IgE bound to Fc-epsilonRI receptors. (Gene Ontology, GO_0045576)
negative regulation of embryonic development: RPS6KA6, SFRP2
  Any process that stops, prevents, or reduces the frequency, rate or extent of embryonic development. (Gene Ontology, GO_0045992)
entry into host: CBL, ITGAV, SRC
  Penetration by an organism into the body, tissues, or cells of the host organism. The host is defined as the larger of the organisms involved in a symbiotic interaction. (Gene Ontology, GO_0044409)
regulation of sterol transport: APOA4, APOC1, LRP1, OSBPL6, TSPO
  Any process that modulates the frequency, rate or extent of the directed movement of sterols into, out of or within a cell, or between cells, by means of some agent such as a transporter or pore. (Gene Ontology, GO_0032371)
spermine transport: ATP13A2, SLC18B1, TAF7
  The directed movement of spermine, N,N-bis(3-aminopropyl)-1,4-diaminobutane, a polyamine formed by the transfer of a propylamine group from decarboxylated S-adenosylmethionine to spermidine, into, out of or within a cell, or between cells, by means of some agent such as a transporter or pore. (Gene Ontology, GO_0000296)
macrophage proliferation: CLU, CX3CL1, TREM2
  The expansion of a macrophage population by cell division. (Gene Ontology, GO_0061517)
positive regulation of phospholipid efflux: ABCA3, ABCA7, APOA1, APOE
  Any process that activates or increases the frequency, rate or extent of phospholipid efflux. (Gene Ontology, GO_1902995)
positive regulation of T cell costimulation: CCR7, TNFSF4
  Any process that activates or increases the frequency, rate or extent of T cell costimulation. (Gene Ontology, GO_2000525)
response to biotin: HLCS
  Any process that results in a change in state or activity of a cell or an organism (in terms of movement, secretion, enzyme production, gene expression, etc.) as a result of a biotin stimulus. (Gene Ontology, GO_0070781)
engulfment of target by autophagosome: SMURF1
coenzyme A catabolic process: NUDT19, NUDT7, NUDT8
  The chemical reactions and pathways resulting in the breakdown of coenzyme A, 3'-phosphoadenosine-(5')diphospho(4')pantatheine, an acyl carrier in many acylation and acyl-transfer reactions in which the intermediate is a thiol ester. (Gene Ontology, GO_0015938)
metanephric tubule formation: PAX2, PAX8, SOX8, SOX9
  The developmental process pertaining to the initial formation of a metanephric tubule. (Gene Ontology, GO_0072174)
positive regulation of protein deubiquitination: NOP53, TANK, TNIP1, VCP, ZC3H12A
  Any process that activates or increases the frequency, rate or extent of protein deubiquitination. (Gene Ontology, GO_1903003)
regulation of hair follicle maturation: SPINK5, TGFB2
  Any process that modulates the frequency, rate or extent of hair follicle maturation. (Gene Ontology, GO_0048819)
negative regulation of receptor recycling: AP1AR, LDLR, OPTN, PCSK9, TRAT1
  Any process that stops, prevents, or reduces the rate of receptor recycling. (Gene Ontology, GO_0001920)
regulation of angiotensin metabolic process: ACE
  Any process that modulates the frequency, rate or extent of the chemical reactions and pathways involving angiotensin. (Gene Ontology, GO_0060177)
primitive erythrocyte differentiation: HSCB, VEGFA
  Erythrocyte differentiation which occurs as part of the process of primitive hemopoiesis. (Gene Ontology, GO_0060319)
N-acetylglucosamine catabolic process: AMDHD2, GNPDA1, GNPDA2
cellular response to serotonin: TGM2
trigeminal sensory nucleus development: NFIB
  The process whose specific outcome is the progression of the trigeminal sensory nucleus over time, from its formation to the mature structure. (Gene Ontology, GO_0021730)
negative regulation of muscle contraction: ADRB2, GRK2, TNNT1
  Any process that stops, prevents, or reduces the frequency, rate or extent of muscle contraction. (Gene Ontology, GO_0045932)
pteridine-containing compound biosynthetic process: DHFR, GCH1, MTHFS, QDPR, SPR
  The chemical reactions and pathways resulting in the formation of any compound containing pteridine (pyrazino(2,3-dipyrimidine)), e.g. pteroic acid, xanthopterin and folic acid. (Gene Ontology, GO_0042559)
metanephric mesenchyme morphogenesis: OXSR1
  The process in which the anatomical structures of a metanephric mesenchymal tissue are generated and organized. Metanephric mesenchyme is the tissue made up of loosely connected mesenchymal cells in the metanephros. (Gene Ontology, GO_0072133)
regulation of excretion: AGT, AGTR1, CORIN
  Any process that modulates the frequency, rate, or extent of excretion, the elimination by an organism of the waste products that arise as a result of metabolic activity. (Gene Ontology, GO_0044062)
regulation of neurofibrillary tangle assembly: CLU, SORL1
  Any process that modulates the frequency, rate or extent of neurofibrillary tangle assembly. (Gene Ontology, GO_1902996)
spontaneous neurotransmitter secretion: DOC2A, DOC2B, RIMS2, RPH3A, RPH3AL
positive regulation of sclerotome development: SHH
  Any process that increases the rate, frequency, or extent of the progression of the sclerotome over time, from its initial formation to the mature structure. The sclerotome is the portion of the somite that will give rise to a vertebra. (Gene Ontology, GO_0061189)
positive regulation of oocyte development: PDE3A
  Any process that increases the rate or extent of the process whose specific outcome is the progression of an oocyte over time, from initial commitment of the cell to its specific fate, to the fully functional differentiated cell. (Gene Ontology, GO_0060282)
cardiac fibroblast cell development: TGFBR3
regulation of Lewy body formation: IFNB1
